Organism: Homo sapiens
Source: Harmonizome dataset GO Biological Process Annotations 2015
Set type: biological process

Genes (585):
A2M, ABCC4, ABL1, ABL2, ACKR2, ACTN1, ACTN2, ACTN4, ADA, ADAM10, ADAM17, ADAM9, ADAMTS13, ADRA2A, ADRA2B, ADRA2C, AGT, AICDA, AIF1, AKAP17A, AKT1, ALB, ALDOA, ANXA1, ANXA3,
APBB1IP, APC, APOA1, APOLD1, APP, ARRB1, ARRB2, ATP11C, ATP7A, AXL, AZI2, AZU1, B2M, BANK1, BATF, BATF2, BATF3, BAX, BCAR1, BCL11A, BCL11B, BCL2, BCL3, BCL6, BLK,
BLM, BLNK, BLOC1S3, BMPER, BRAF, BRPF3, BST2, BTK, BTN3A1, C1GALT1C1, CADM1, CALU, CAMK4, CAP1, CASP8, CBFB, CBLB, CCL3, CCL5, CCND3, CD151, CD180, CD1C, CD2, CD24,
CD276, CD28, CD36, CD3D, CD3E, CD3G, CD4, CD40, CD40LG, CD59, CD63, CD7, CD79A, CD80, CD86, CD8A, CD8B, CD9, CD93, CDK6, CEBPG, CFD, CFL1, CHD7, CHGA,
CHRNA4, CHRNB2, CLCF1, CLEC4F, CLEC7A, CLU, CMTM7, COL1A1, COL1A2, COL3A1, CPLX2, CR2, CRIP3, CRK, CRTAM, CRTC3, CSF1, CSF2, CSK, CTNNB1, CTPS1, CX3CL1, CX3CR1, CXADR, CXCL10,
CXCL12, CXCL8, CXCR2, CXCR4, CXCR5, DAGLA, DAGLB, DCAF1, DCLRE1C, DCSTAMP, DDOST, DGKA, DGKB, DGKD, DGKE, DGKG, DGKH, DGKI, DGKK, DGKQ, DGKZ, DHRS2, DLG1, DNAJA3, DOCK2,
DOCK8, DPP4, EDN1, EDN2, EGF, EGFR, EGR1, ELF4, ENTPD1, ENTPD2, EOMES, ERCC1, EXO1, EXOSC3, EXOSC6, F13A1, F2, F2R, F2RL1, F2RL2, F2RL3, F5, F8, FADD, FCER1G,
FGA, FGB, FGG, FKBP1A, FKBP1B, FLNA, FLT3, FLT3LG, FN1, FNIP1, FOXP1, FOXP3, FUT7, FYN, FZD5, FZD6, FZD7, FZD8, FZD9, GAPT, GAS6, GATA3, GBF1, GIMAP1, GLI3,
GNA11, GNA12, GNA13, GNA14, GNA15, GNAI1, GNAI2, GNAI3, GNAQ, GNAT3, GNB1, GNG2, GP1BA, GP1BB, GP5, GP6, GP9, GPR183, GRB2, HABP4, HDAC4, HDAC5, HDAC9, HELLS, HGF,
HHEX, HLA-E, HMGB1, HOXA9, HPRT1, HRG, HSH2D, HSPA5, HSPD1, HYAL2, ICAM1, ID2, IFNA10, IFNA14, IFNA16, IFNA17, IFNA21, IFNA4, IFNA5, IFNA6, IFNA7, IFNA8, IFNAR1, IFNB1, IFNE,
IFNG, IFNK, IFNW1, IGBP1, IGF1, IGF2, IKZF1, IKZF3, IL10, IL11, IL12B, IL13, IL15, IL17A, IL17RA, IL18, IL18R1, IL2, IL21R, IL23A, IL4, IL6, IL7R, IMPDH1, IMPDH2,
INS, IRF1, IRF4, ITFG2, ITGA2B, ITGA4, ITGAD, ITGAL, ITGAM, ITGB1, ITGB2, ITGB3, ITK, ITPR1, ITPR2, ITPR3, JAG2, JAK3, JAML, JMJD6, JUN, KIF13B, KIR3DS1, KIT, KLF6,
KLRF2, KMT2E, KNG1, KRT2, LAMP2, LAT, LAT2, LAX1, LBP, LCK, LCP1, LCP2, LEF1, LEFTY2, LGALS1, LGALS8, LIG4, LILRB1, LRRC8A, LTBR, LY6D, LYL1, LYN, MAFB, MALT1,
MAPK1, MAPK14, MAPK3, MEF2C, MEGF10, MERTK, MGLL, MICA, MICB, MILR1, MLH1, MMRN1, MPL, MPZL2, MRGPRX2, MS4A1, MSH2, MSH6, MT1G, MYB, MYO1F, MYOCD, NBN, NCK1, NCK2,
NCOR1, NCR1, NCSTN, NDRG1, NEDD4, NFAM1, NFKB2, NHEJ1, NKAP, NKX2-3, NLRC3, NOTCH2, NTRK1, ONECUT1, P2RX1, P2RX4, P2RX7, P2RY1, P2RY12, PATZ1, PAX1, PDGFA, PDGFB, PDGFRA, PDPK1,
PECAM1, PF4, PFDN1, PFN1, PI4K2A, PIK3CA, PIK3CB, PIK3CD, PIK3CG, PIK3R1, PIK3R5, PIK3R6, PKNOX1, PLA2G3, PLA2G4A, PLCG2, PLCL2, PLCZ1, PLEK, PLG, PLSCR1, POLM, POU1F1, POU2F2, PPBP,
PPIA, PPP3CA, PPP3CB, PREX1, PRG3, PRKCA, PRKCB, PRKCD, PRKCE, PRKCG, PRKCH, PRKCQ, PRKCZ, PRKDC, PRLR, PRMT5, PROS1, PSAP, PSEN1, PSEN2, PSMB10, PTGER4, PTK2, PTK2B, PTPN1,
PTPN2, PTPN22, PTPRC, PYCARD, RAB27A, RAC1, RAC2, RAF1, RAG1, RAG2, RAP1A, RAP1B, RAP2B, RAPGEF3, RAPGEF4, RASGRP1, RASGRP2, RBPJ, RC3H1, RC3H2, RELB, RGCC, RHOA, RHOB, RHOG,
RHOH, RIPK2, RIPK3, RNF168, RNF8, RORA, RORC, RPL22, RPS6, RSAD2, RUNX2, S100A12, S100A13, SAA1, SATB1, SBNO2, SCG3, SELP, SELPLG, SEMA4A, SERPINA1, SERPINE1, SERPINF2, SERPING1, SH2D1B,
SHC1, SHH, SKAP2, SLA2, SLAMF1, SLAMF7, SLC11A1, SLC7A2, SLURP1, SMAD3, SMAD4, SNCA, SOD1, SOS1, SOX4, SP3, SPACA3, SPARC, SPI1, SRC, SRF, SRGN, STAT5A, STAT5B, STOML2,
STX11, STX4, STXBP2, STXBP3, SWAP70, SYK, TBK1, TBX21, TBXA2R, TCF3, TCF7, TF, TGFB1, TGFB2, TGFB3, TGFBR1, TGFBR2, THBS1, THPO, TICAM1, TIMP1, TLN1, TLR1, TLR2, TLR3,
TLR4, TLR7, TLR8, TMSB4X, TNF, TNFRSF4, TNFSF14, TNFSF18, TNFSF4, TNFSF8, TNFSF9, TOLLIP, TP53, TPD52, TRAF6, TREML1, TREML2, TRPC3, TRPC6, TRPC7, TTN, TUBA4A, TUSC2, TXK, TXLNA,
TYRO3, TYROBP, UBD, ULBP1, ULBP2, ULBP3, UNC13D, VAMP2, VAMP7, VAMP8, VAV1, VAV2, VAV3, VCAM1, VCL, VEGFA, VEGFB, VEGFC, VEGFD, VWF, WAS, WBP2NL, WDR1, WNT1, WNT4,
WNT7A, XRCC4, YWHAZ, ZAP70, ZBTB1, ZBTB32, ZFP36L1, ZFP36L2, ZNF3, ZNF683

Gene list: cell activation
A change in the morphology or behavior of a cell resulting from exposure to an activating factor such as a cellular or soluble ligand. (Gene Ontology, GO_0001775)
Link: http://amigo.geneontology.org/amigo/term/GO:0001775
